GO term: autophagy
Species: Sus scrofa
Database: Gene Ontology annotations
Description: The cellular catabolic process in which cells digest cellular materials, such as organelles and other macromolecular constituents, or non-self materials such as intracellular pathogens. Autophagy serves to provide essential nutrients under conditions of cellular stress; or can remodel intracellular structures during cell differentiation.
Identifier: GO:0006914
Parent terms: is a catabolic process; is a process utilizing autophagic mechanism
Child terms with annotated genes: autophagy of mitochondrion (53); macroautophagy (138); microautophagy (19); autophagy of peroxisome (11); chaperone-mediated autophagy (3); protein targeting to vacuole involved in autophagy (4); crinophagy (1)
Aspect: biological process
Evidence codes: IBA biological aspect of ancestor; IEA electronic annotation; ISS sequence or structural similarity

Genes annotated directly (2):
- RAB1A (RAB1A, member RAS oncogene family): involved in, ISS
- NRBF2 (nuclear receptor binding factor 2): involved in, IEA; IBA

Genes annotated directly: involved in, IEA (41):
ATP13A2, TECPR1, CHMP1A, ATG9B, CHMP4A, VTI1A, ATG3, BCAS3, AMBRA1, MAP1LC3C, S100A8, ULK3, PRKN, SQSTM1, TRIM17, ATG2A, ULK2, CHMP2B, WDR45, VPS11, BECN2, ATG4B, CHMP5, ATG12, LAMP2,
ATG4C, ULK1, WIPI1, ATG9A, C19orf12, CHMP6, TRAPPC4, ATG7, UVRAG, VPS51, ATG14, ATG2B, DNM2, ATG101, TBC1D5, CHMP2A

Genes annotated directly: involved in, IEA; ISS (5):
- ATG4D (autophagy related 4D cysteine peptidase)
- BECN1 (beclin 1)
- GBA1 (glucosylceramidase beta 1)
- VCP (valosin containing protein)
- ATG5 (autophagy related 5)

Further genes annotated to more specific terms (109):
A0A4X1VC33, A0A5G2QRP7, A0A8W4FLR3, ACBD5, AFG2B, AP4M1, ARHGAP26, ATG10, ATG13, ATG16L1, ATG16L2, ATG4A, ATM, ATP2A2, ATP6V0A2, AUP1, BNIP3, CALCOCO2, CISD2, CLEC16A, CLN3, CLU, DDRGK1, DNAJC16, EI24,
EIF2S1, ELAPOR1, EMC6, EPG5, FBXL4, FUNDC1, FUNDC2, GAA, GABARAPL2, HDAC10, HDAC6, HSPA8, IRGQ, LGALS8, LOC100739365, LRBA, MFN2, NIPSNAP1, NIPSNAP2, NIPSNAP3A, OGT, OPTN, PACS2, PIK3C3, PIK3R4,
PINK1, PIP4K2A, PIP4K2B, PJVK, PLAA, PLEKHM1, RAB23, RAB33B, RAB39A, RAB3GAP2, RAB43, RB1CC1, RETREG1, RETREG2, RETREG3, RIMOC1, RUBCNL, RUFY4, SNAP29, SNF8, SNX14, SNX30, SNX7, SPART, SPATA18,
STAM, STAM2, STBD1, STING1, STX12, STX17, TCIRG1, TMEM41B, TMEM74, TP53INP1, TP53INP2, TRAF6, TRIM32, UBQLN1, UBQLN2, UBXN6, UFC1, UFL1, VAMP7, VAMP8, VPS13A, VPS13C, VPS13D, VPS16, VPS18,
VPS25, VPS37B, VPS4A, VPS4B, VTI1B, WDFY3, WIPI2, YKT6, YOD1
